# RICTOR

Organism: Homo sapiens
Source: miEAA, miRTarBase mature

microRNAs (52):
- hsa-let-7c-5p
- hsa-miR-1245a
- hsa-miR-1275
- hsa-miR-128-3p
- hsa-miR-142-3p
- hsa-miR-149-3p
- hsa-miR-153-5p
- hsa-miR-155-5p
- hsa-miR-16-5p
- hsa-miR-18a-5p
- hsa-miR-202-5p
- hsa-miR-218-5p
- hsa-miR-31-3p
- hsa-miR-3124-3p
- hsa-miR-3160-5p
- hsa-miR-335-5p
- hsa-miR-337-3p
- hsa-miR-34a-5p
- hsa-miR-362-5p
- hsa-miR-3685
- hsa-miR-384
- hsa-miR-3927-5p
- hsa-miR-4447
- hsa-miR-4472
- hsa-miR-4525
- hsa-miR-4665-5p
- hsa-miR-4723-5p
- hsa-miR-4728-5p
- hsa-miR-500b-5p
- hsa-miR-5010-5p
- hsa-miR-541-3p
- hsa-miR-5698
- hsa-miR-625-5p
- hsa-miR-6509-5p
- hsa-miR-654-5p
- hsa-miR-6732-5p
- hsa-miR-6747-5p
- hsa-miR-6752-5p
- hsa-miR-6769a-5p
- hsa-miR-6769b-5p
- hsa-miR-6785-5p
- hsa-miR-6825-5p
- hsa-miR-6841-5p
- hsa-miR-6842-5p
- hsa-miR-6870-5p
- hsa-miR-6883-5p
- hsa-miR-7110-5p
- hsa-miR-7111-5p
- hsa-miR-8062
- hsa-miR-8069
- hsa-miR-8079
- hsa-miR-92a-2-5p
